iModulon: Ribosomal proteins iModulon
Species: Vibrio natriegens ATCC 14048
Database: iModulonDB, dataset precise104
Function: Translation machinery
Category: Translation
Method: independent component analysis of an RNA expression compendium
Expression variance explained: 1.79%

Member genes:
- nspC (PN96_RS04075): carboxynorspermidine decarboxylase [Coenzyme transport and metabolism]
- rplK (PN96_RS00100): 50S ribosomal protein L11 [Translation, ribosomal structure and biogenesis]
- rplA (PN96_RS00105): 50S ribosomal protein L1 [Translation, ribosomal structure and biogenesis]
- rplJ (PN96_RS00110): 50S ribosomal protein L10 [Translation, ribosomal structure and biogenesis]
- rplL (PN96_RS00115): 50S ribosomal protein L7/L12 [Translation, ribosomal structure and biogenesis]
- rpoB (PN96_RS00120): DNA-directed RNA polymerase subunit beta [Transcription]
- rpoC (PN96_RS00125): DNA-directed RNA polymerase subunit beta' [Transcription]
- era (PN96_RS01055): GTPase Era [Function unknown]
- rimM (PN96_RS01300): ribosome maturation factor RimM [Translation, ribosomal structure and biogenesis]
- trmD (PN96_RS01305): tRNA (guanosine(37)-N1)-methyltransferase TrmD [Translation, ribosomal structure and biogenesis]
- rplS (PN96_RS01310): 50S ribosomal protein L19 [Translation, ribosomal structure and biogenesis]
- rbfA (PN96_RS01685): 30S ribosome-binding factor RbfA [Translation, ribosomal structure and biogenesis]
- rpsO (PN96_RS01695): 30S ribosomal protein S15 [Translation, ribosomal structure and biogenesis]
- rpsB (PN96_RS02300): 30S ribosomal protein S2 [Translation, ribosomal structure and biogenesis]
- PN96_RS02825: outer membrane protein transport protein [Lipid transport and metabolism]
- rpsA (PN96_RS03670): 30S ribosomal protein S1 [Translation, ribosomal structure and biogenesis]
- PN96_RS03980: trp operon leader peptide [Function unknown]
- PN96_RS04065: pyridoxal phosphate-dependent class III aminotransferase [Amino acid transport and metabolism]
- PN96_RS04070: saccharopine dehydrogenase family protein [Amino acid transport and metabolism]
- PN96_RS04185: hypothetical protein [Inorganic ion transport and metabolism]
- PN96_RS04345: excisionase family protein
- PN96_RS05385: aldehyde dehydrogenase [Energy production and conversion]
- rplT (PN96_RS07270): 50S ribosomal protein L20 [Translation, ribosomal structure and biogenesis]
- rpmI (PN96_RS07275): 50S ribosomal protein L35 [Translation, ribosomal structure and biogenesis]
- ychF (PN96_RS09880): redox-regulated ATPase YchF [Translation, ribosomal structure and biogenesis]
- PN96_RS10625: bifunctional tRNA (adenosine(37)-C2)-methyltransferase TrmG/ribosomal RNA large subunit methyltransferase RlmN [Translation, ribosomal structure and biogenesis]
- tgt (PN96_RS10705): tRNA guanosine(34) transglycosylase Tgt [Nucleotide transport and metabolism]
- rpsI (PN96_RS11455): 30S ribosomal protein S9 [Translation, ribosomal structure and biogenesis]
- rplM (PN96_RS11460): 50S ribosomal protein L13 [Translation, ribosomal structure and biogenesis]
- cgtA (PN96_RS11830): Obg family GTPase CgtA [Function unknown]
- rplQ (PN96_RS12035): 50S ribosomal protein L17 [Translation, ribosomal structure and biogenesis]
- rpoA (PN96_RS12040): DNA-directed RNA polymerase subunit alpha [Transcription]
- rpsD (PN96_RS12045): 30S ribosomal protein S4 [Translation, ribosomal structure and biogenesis]
- rpsK (PN96_RS12050): 30S ribosomal protein S11 [Translation, ribosomal structure and biogenesis]
- rpsM (PN96_RS12055): 30S ribosomal protein S13 [Translation, ribosomal structure and biogenesis]
- rpmJ (PN96_RS12060): 50S ribosomal protein L36 [Translation, ribosomal structure and biogenesis]
- secY (PN96_RS12065): preprotein translocase subunit SecY [Intracellular trafficking, secretion, and vesicular transport]
- rplO (PN96_RS12070): 50S ribosomal protein L15 [Translation, ribosomal structure and biogenesis]
- rpmD (PN96_RS12075): 50S ribosomal protein L30 [Translation, ribosomal structure and biogenesis]
- rpsE (PN96_RS12080): 30S ribosomal protein S5 [Translation, ribosomal structure and biogenesis]
- rplR (PN96_RS12085): 50S ribosomal protein L18 [Translation, ribosomal structure and biogenesis]
- rplF (PN96_RS12090): 50S ribosomal protein L6 [Translation, ribosomal structure and biogenesis]
- rpsH (PN96_RS12095): 30S ribosomal protein S8 [Translation, ribosomal structure and biogenesis]
- rpsN (PN96_RS12100): 30S ribosomal protein S14 [Translation, ribosomal structure and biogenesis]
- rplE (PN96_RS12105): 50S ribosomal protein L5 [Translation, ribosomal structure and biogenesis]
- rplX (PN96_RS12110): 50S ribosomal protein L24 [Translation, ribosomal structure and biogenesis]
- rplN (PN96_RS12115): 50S ribosomal protein L14 [Translation, ribosomal structure and biogenesis]
- rpsQ (PN96_RS12120): 30S ribosomal protein S17 [Translation, ribosomal structure and biogenesis]
- rpmC (PN96_RS12125): 50S ribosomal protein L29 [Translation, ribosomal structure and biogenesis]
- rplP (PN96_RS12130): 50S ribosomal protein L16 [Translation, ribosomal structure and biogenesis]
- rpsC (PN96_RS12135): 30S ribosomal protein S3 [Translation, ribosomal structure and biogenesis]
- rplV (PN96_RS12140): 50S ribosomal protein L22 [Translation, ribosomal structure and biogenesis]
- rpsS (PN96_RS12145): 30S ribosomal protein S19 [Translation, ribosomal structure and biogenesis]
- rplB (PN96_RS12150): 50S ribosomal protein L2 [Translation, ribosomal structure and biogenesis]
- rplW (PN96_RS12155): 50S ribosomal protein L23 [Translation, ribosomal structure and biogenesis]
- rplD (PN96_RS12160): 50S ribosomal protein L4 [Translation, ribosomal structure and biogenesis]
- rplC (PN96_RS12165): 50S ribosomal protein L3 [Translation, ribosomal structure and biogenesis]
- rpsJ (PN96_RS12170): 30S ribosomal protein S10 [Translation, ribosomal structure and biogenesis]
- fis (PN96_RS14380): DNA-binding transcriptional regulator Fis [Transcription]
- rpsL (PN96_RS14930): 30S ribosomal protein S12 [Translation, ribosomal structure and biogenesis]
- rpsG (PN96_RS14935): 30S ribosomal protein S7 [Translation, ribosomal structure and biogenesis]
- fusA (PN96_RS14940): elongation factor G [Translation, ribosomal structure and biogenesis]
- rpsF (PN96_RS15090): 30S ribosomal protein S6 [Translation, ribosomal structure and biogenesis]
- priB (PN96_RS15095): primosomal replication protein N [Replication, recombination and repair]
- rpsR (PN96_RS15100): 30S ribosomal protein S18 [Translation, ribosomal structure and biogenesis]
- rplI (PN96_RS15105): 50S ribosomal protein L9 [Translation, ribosomal structure and biogenesis]
- PN96_RS16605: DUF413 domain-containing protein [Function unknown]
- ompW (PN96_RS16805): outer membrane protein OmpW [Cell wall/membrane/envelope biogenesis]
- PN96_RS17705: adenylosuccinate synthase [Nucleotide transport and metabolism]
- PN96_RS18025: hypothetical protein
- PN96_RS18030: hypothetical protein
- PN96_RS21815: DEAD/DEAH box helicase [Translation, ribosomal structure and biogenesis]
- PN96_RS22570: replication endonuclease [Function unknown]
- PN96_RS22810: cation diffusion facilitator family transporter [Inorganic ion transport and metabolism]
